Organism: Xenopus tropicalis
Source: Gene Ontology annotations
Aspect: molecular function
Evidence codes: IBA biological aspect of ancestor; IEA electronic annotation

Genes annotated directly (1):
- lrpap1: enables, IEA; IBA

Genes annotated directly: enables, IBA (7):
- wfikkn1 (WAP, follistatin/kazal, immunoglobulin, kunitz and netrin domain containing 1)
- dkk3 (dickkopf WNT signaling pathway inhibitor 3)
- dkkx (dickkopf x)
- wfikkn2 (WAP, follistatin/kazal, immunoglobulin, kunitz and netrin domain containing 2)
- dkk1 (dickkopf WNT signaling pathway inhibitor 1)
- LOC100485348 (boophilin-G2)
- dkk2 (dickkopf WNT signaling pathway inhibitor 2)

GO term: receptor antagonist activity
The activity of a gene product that interacts with a receptor to decrease the ability of the receptor agonist to bind and activate the receptor.
Identifier: GO:0048019
Parent terms: is a signaling receptor inhibitor activity
